Gene set: aluminum fluoride
Species: Homo sapiens
Database: Harmonizome dataset CTD Gene-Chemical Interactions
Link: http://ctdbase.org/detail.go?type=chem&acc=C032311
Set type: chemical
Association: gene-chemical associations by manual literature curation
Measurement: association by literature curation

Genes (10):
ARF6, CD3E, CD3G, CD79A, CD79B, HERC1, IGF2, IGFBP4, IGFBP5, LYN
